Gene set: Keratosis
Species: Homo sapiens
Database: Harmonizome dataset DISEASES Text-mining Gene-Disease Association Evidence Scores 2025
Set type: disease
Association: gene-disease associations from automated text-mining of biomedical literature
Measurement: association by text-mining

Genes (638):
DSP KRT9 SLURP1 ATP2A2 TRPV3 KRT1 SERPINB7 GJB2 AAGAB KRT16 PKP2 DSC2 KRT10 KRT6A DSG2 KRT6B DSG1 JUP DSC3 FLG GJB6 CTSC PKP1 GJB3 FLG2
TMEM43 GJB4 IVL MVK KRT17 MBTPS2 ABCA12 KRT14 PMVK TGM1 NIPAL4 RHBDF2 KRT2 KRT5 GJA1 CDSN PNPLA1 TP53 CARD14 CYP4F22 DSG4 SPINK5 ALOX12B SLC17A9 DNAH8
BRAF SACK1G AQP5 FGFR3 LYNX1 IL1A TNF KRT86 IL1B DSG3 KRT6C KRT13 ALOXE3 ATP2C1 CDH17 NLRP1 TGFA KRT83 IL6 EGFR FGF7 CDKN2A CTNNA3 SNAP29 FDPS
PTEN RYR2 TRPV4 PLEC WNT10A PCNA SSH1 HRAS CASP14 CERS3 CD4 KLK5 PIK3CA EGF SART3 IL17A LMNA SCN5A AKT1 SDR9C7 TGFB3 KRT4 TGFB1 TRPV1 CTNNB1
CD1E CD1B AS3MT CD1A PERP SASH1 IL36RN CD8A CXCL8 COL17A1 TGM5 S100A7 TMC8 KLK7 KDSR GRHL1 KRT7 CDH1 COL7A1 TTN TRPC1 ELN TYR FLNC TRPV2
TRPC4 MMP9 MITF TNFSF11 FGF2 TRPA1 CD1C MC1R DST EVPL TCHH IFNG TSLP TAT PXDN KRT15 PXDNL POMP PPL CD1D TP63 DSC1 FERMT1 FGFR2 PIK3CG
IL22 SHOC2 CSTA AP1S1 KRT77 NRAS TGM3 KIT CCND1 SOS1 PIK3CB KANK2 FN1 MVD PIK3CD TRPM8 KRT72 GDA IL31 PLAUR KRT74 GAPDH IL4 KRT81 MTOR
SULT2B1 PKP3 MAP2K1 FOXN1 TLR2 CASP1 IL10 RBM20 IL13 COL14A1 MMP2 TLR4 FAM227A MAP2K2 PTCH1 GJA5 MMP1 EDAR EDARADD STAT3 CAMP SPRR1B KRT19 DEFB4A LYPD5
TRPV6 ACTB SERPINA12 MEFV AP1B1 TLR7 CDH2 BCL2 OR5J2 ALB CD68 POMC KRT85 TRPM4 KRT20 INS NLRP3 KRAS ATP2A3 SPRR2D CARD8 NF1 EDN1 IL2 CD34
SLURP2 SERPINB3 TERT IFNA1 FGF10 GJC1 TRPC3 WSCD2 FGF3 EMILIN2 TRPC5 NFKB1 IL18 MYH7 LIPH CDH3 SOX10 HRNR AQP3 WFDC12 CEACAM5 A2ML1 JUN SPRR3 SLC27A4
FGF9 GRHL3 TAC1 MYBPC3 FGF22 KLK6 CLDN1 VPS33B FGF8 TRPV5 ELOVL4 DES ADAM17 IL5 GJA8 GPIHBP1 MMP3 NLRC4 KRT18 MYC KRT78 CD7 KRT79 FGF5 ATP2A1
FGF18 PLAU CRP FGF4 FGF17 PTPN11 FGF16 PATE3 FGF6 FGF20 KCNE1 STS KRT8 ERBIN GJA3 IFNA2 NSDHL MPLKIP C2orf81 TNFRSF8 TYRP1 SPRR2B ICAM1 LYPD2 SLC26A4
CSF2 GJB1 GOLGA6L7 CASQ2 MAPK3 EREG SMAD9 IL36R ABHD5 ARPC3 TRPC6 COL6A2 SYP COL6A3 USB1 TJP1 TCHP TPM1 GJB5 IFNA17 TIMP1 CYGB KITLG CALML5 HBEGF
LPIN2 GSK3B CALM3 CD207 IKBKG CNFN CTSS KLLN KRT71 PLG PSTPIP1 NOD2 AIM2 PYCARD ASPRV1 TRPM3 PSENEN ELANE SERPINB8 RHBDF1 EXPH5 S100A1 CASP3 PTGS2 NGF
CFTR LCE3A S100A7A MYH14 NCSTN GJA4 ACTC1 IGF1 DPP9 PIK3C3 SPRR2A DPP8 IFNA16 IFNA10 IFNA6 IFNA5 MYO7A NOTCH1 LPAR6 IFNA13 IFNA4 RGS22 ZNF658 ACTN2 COCH
CTNND1 IFNA14 IFNA21 GAN IFNA7 IFNA8 IL17F TNXB NUTM1 POGLUT1 CALML3 MAF RECQL4 CXCL1 SMARCAD1 CD274 LYPD6 CALML4 CALML6 SHH ERAS SRC MLANA C18ORF21 DPH3
PI3 PTPRC MYL2 KRT24 ERBB2 IL31RA TRDN NLRP12 TNFRSF11B KRTAP4-7 TFAP2A TMC6 MYH6 LAMB3 PKP4 GSDMD KRT75 PRKCA ITGB4 RYR1 FOXP3 PMEL RARS1 LY6L GJC3
PYDC1 COL6A1 LIPN PRKAG2 RGR TLR3 ACE FAM186B GNAQ EYA4 NCAM1 CCL17 COL20A1 HEPHL1 PATE2 AQP7 CRABP1 RAF1 FBXO11 LGALS8 HGF FGFR1 PTGER4 POFUT1 PECAM1
COL1A1 PDPN LTF MYL3 ANK2 KRT31 LEF1 LEMD2 TNNT2 CD2 EMD PRTN3 DLG1 SPACA4 MUC5AC EYA1 LSS CD2BP2 CCDC154 SACK1H COL1A2 DKC1 PLCG1 CTSG RHOA
CHD7 SERPINB10 FOS MYD88 PTHLH FGF13 RSPO1 CCL20 AREG CCL27 CCHCR1 LCE1D DCT IL33 CTSK NTRK1 ALDH3A2 CLDN7 GFAP SCEL MME EDNRB KCNJ2 TRPM6 FKBP14
COL6A5 STMP1 FABP5 SOS2 AXIN2 CASP8 MMP8 CYLD UCN PATE4 CTSD IQCN RARB LAMA3 ENO2 DOLK EDA VCL JAK2 SRD5A3 KRTDAP COL6A6 TLR9 BAG3 MUC5B
LAMC2 KCNQ1 JAK1 ITGA6 TRPM7 SERPINB13 STRIT1 LYPD3 BIRC5 PIP AQP11 PAX9 STAT1 ST14 ABCC11 PLA2G1B KLK14 LAMA4 SERPINB4 PPARG TRPM1 GSDMA IFNB1 CASK BPIFA3
POSTN STIM1 KRT76 KRT82 PNRC1 GATA3 RPTN GPT PLCE1 CCL2 IL36G NEXN SPRR2G ERCC3 LDB3 DEFB4B BMP4 CDH19 CDH18 BPIFA1 GRHL2 CACNA1C LCE3D CD44 KLF4
DEFB103A CDK4 BLMH DCHS1 MSH2 OCLN LZTR1 CLDN4 TGFB2 SMIM5 ACP5 PRKACB BMP6 BAX ERCC2 ATM CANX PINLYP GZMB OTOF KLHL24 KRT33A CD5 ZNF750 HNF4A
MMP10 LY75-CD302 PHYH PRKACG CTSB PKN1 CKM CCL5 CTLA4 PLOD1 PRKACA SGCD TMIE JAK3 ATP7A KRT3 ID1 CKB RBP2 TGFBR2 COL3A1 LY6H DMKN KRT25 MLH1
TEX101 GNA11 LAMP2 PJVK IL1R1 CDH23 AP1S3 SPRR1A PLCD1 GJC2 ILK HMGB1 CKMT1B
